Organism: Canis lupus familiaris
Source: Gene Ontology annotations
Aspect: molecular function
Evidence codes: IEA electronic annotation

Genes annotated directly: enables, IEA (4):
- HSP90AA1 (heat shock protein 90 alpha family class A member 1)
- PDE2A (phosphodiesterase 2A)
- SRP72 (signal recognition particle 72)
- STUB1 (STIP1 homology and U-box containing protein 1)

GO term: TPR domain binding
Binding to a tetratricopeptide repeat (TPR) domain of a protein, the consensus sequence of which is defined by a pattern of small and large hydrophobic amino acids and a structure composed of helices.
Identifier: GO:0030911
Synonyms: tetratricopeptide repeat domain binding
Parent terms: is a protein domain specific binding
